Compound: PD089396
Species: Homo sapiens
Database: Probes & Drugs

Targets (4):
- KCNH2 (potassium voltage-gated channel subfamily H member 2): biochemical pActivity 5.07
- SLC6A2 (solute carrier family 6 member 2): cellular pActivity 7.57
- SLC6A3 (solute carrier family 6 member 3): cellular pActivity 5.62
- SLC6A4 (solute carrier family 6 member 4): cellular pActivity 8.05
